Organism: Mus musculus
Source: miEAA, miRTarBase mature

microRNAs (5):
mmu-miR-3061-3p, mmu-miR-669e-5p, mmu-miR-669d-5p, mmu-miR-331-5p, mmu-miR-450b-5p

microRNA set: Mllt1
